ZBTB47 (zinc finger and BTB domain containing 47)
Homo sapiens, ChEA3 tissue library, circulatory

Content: genes co-expressed with the factor in samples of this tissue

Co-expressed genes (300):
RP11-822E23.6, PLXNA1, PKD1, ARHGEF10L, LAMB2, PTPRS, ADCY6, ABCA2, DIP2C, HHIPL1, MIB2, SLC12A4, PELI3, C3orf18, OR13E1P, LRP1, KANK2, OBSL1, SLC34A3, SLC27A1, IGSF8, PLXNB2, RP11-958N24.1, PLCD1, SBF1,
ERBB2, LYNX1, AC023908.1, ALG12, GPT, LRP3, SNX33, RP11-1212A22.1, TLN2, MTCL1, RNH1, MRC2, AL513122.2, AJM1, ZNF497, AL513122.1, GPC1, PLEC, PLXNA3, IGF2R, PHLDA3, MVP, SOCS7, SPTBN4, KLHL22,
PKD1P1, NACC2, DBNL, IFT140, FBXO31, PCDHGA4, TK2, ARAP1, MAN2B2, EVC, FKBP10, PLOD1, THBS2, PRPF40B, ADCY9, KLHL36, B3GNT9, TRPV2, GPR153, SNX29, ATP8B2, TMEM8B, SLC38A10, ADCY7, TSPAN4,
AGAP1, PEX6, PCDHA6, TRIM3, DLG5, CERCAM, CD276, CALCOCO1, PLA2G6, CARS2, SNPH, TEKTIP1, TAS1R3, MEIS3P1, TCAF1P1, URGCP, WDR81, ZNF132, MAP1A, C6orf89, PCDHGB4, KCNMA1, CHPF2, AHRR, NIPAL3,
NPR2, SIDT2, FAM20C, AP2A1, AF011889.5, PCDHGA7, PLPP7, SIL1, TTC7A, OSBPL5, ARMC9, KLHL21, PPP1R3F, FAT1, LONP1, RP11-514P8.6, DAGLB, KIF7, RCN3, NR1H2, GALNT2, NIBAN2, IPO13, ZNF324B, CDHR5,
THSD4, ST3GAL4, CRY2, BICD2, TOM1L2, ACAP3, PLIN3, PINK1, MZF1, EXT1, ADAMTS13, DGKQ, P3H4, ABCD1, ARHGEF40, PTPRU, ADGRB2, KIAA1614, PCYOX1, ARHGEF25, TMEM129, FBXW4, RP11-45M22.4, SLC26A1, POFUT2,
CD99L2, RP11-231C14.6, PDZRN3, PRCD, KATNIP, ORMDL3, ARSA, FBN1, PTCHD3P1, ERGIC1, FYCO1, ABCB6, ZDHHC7, CSPG4P5, RIMS4, ITGB5, ZHX3, PCDHGB5, PCDHGB3, DCTN1, CNTNAP1, EVI5L, COL5A1, ZBTB4, NFASC,
RNF123, LRP10, LINC02693, DVL1, SLC41A1, ADCY3, WIPI1, MDGA1, ABCC10, FLG, PFKL, SH3BP5L, FAM3A, HSD3B7, ZBTB7B, PCDHGA2, MICAL1, FGFRL1, PDGFRB, ALKBH5, VSIG8, BEND3P3, EARS2, RP11-395C17.1, MAN1B1,
CLSTN1, AKT2, GPRASP2, TANGO2, SLC2A10, PCDHA7, RP11-446H18.1, SEPTIN9, TMPRSS9, SPRN, MXRA7, SEC16B, IFNWP19, PNMA8B, PTPN21, COL6A3, RP11-458D21.5, RHBDF1, TRIM32, HK1, ABL1, ARHGAP35, ZNF671, EHD3, CHST3,
SCARF2, COL6A2, ALAD, CTIF, EMILIN1, SPEG, SLC20A2, A4GALT, IQSEC1, CPLANE2, NLRX1, SKIC2, TBC1D29P, DMPK, NEK6, SDHAP2, TRPM4, LOXL2, LGALS3BP, STIM1, NUMBL, FBLN2, DNAAF8, MFGE8, CCDC8,
KCNK15, FSCN2, PKDCC, NOTCH2, KIRREL1, NOTCH3, RIMKLBP2, BMP1, FLYWCH1, PAMR1, HDAC11, AOX1, CLTCL1, FER1L4, ACOX2, PPP6R2, PPFIA4, SBNO2, GATA6, GPR79P, ATRN, PITPNM1, LZTR1, SLC16A3, GRIA3,
AC007389.1, TBL2, MRAS, CHPF, CSPG4P11, THBS3, ANKRD24, FZD2, PYGB, LOXL1, NRBP2, FRAS1, PCDHGB2, KCNJ12, OGDH, KLC1, EPG5, SV2A, ALDH3B1, RP11-136C24.3, SLC39A11, ZBTB22, TYSND1, MXRA8, LMO7
